Hoeflea phototrophica DFL-43: curated Gene Ontology annotations
Source: UniProt-GOA
Evidence codes: IDA direct assay

biotin binding (molecular function, GO:0009374)
- HPDFL43_17171 (Hoefavidin): enables, IDA PMID:26126731

protein homodimerization activity (molecular function, GO:0042803)
- HPDFL43_17171: enables, IDA PMID:26126731
